collagen catabolic process
Caenorhabditis elegans, Gene Ontology annotations

The proteolytic chemical reactions and pathways resulting in the breakdown of collagen in the extracellular matrix, usually carried out by proteases secreted by nearby cells.

Identifier: GO:0030574
Synonyms: collagen breakdown; collagen catabolism; collagen degradation
Parent terms: is a catabolic process; is a collagen metabolic process
Aspect: biological process
Evidence codes: IBA biological aspect of ancestor

Genes annotated directly: involved in, IBA (7):
Y50D7A.13, zmp-2, zmp-4, K03B8.6, zmp-5, zmp-3, zmp-6
